Relations of Homo sapiens KIF12 in MSigDB transcription factor motif sets, through Pathway Commons

KIF12 has its expression controlled by HNF1A; PAX6; TCF3; XBP1; ZEB1.